Organism: Homo sapiens
Source: GTRD 20.06 (part 4 of 5)
Method: at least one ChIP-seq meta-cluster of the factor in the promoter, -1000 to +100 bp from the transcription start site

Bound genes, continued:
TARID, ENSG00000232546, PRSS2, CDRT15P3, EIF3L, SRRD, PDE4DIPP6, FBXL12, CEACAM7, MIER1, CAMK2D, TTC7A, HEXIM1, EOGT, RNF20, DENND6B, ENSG00000228265, LIMK2, NDRG4, PELP1, APCDD1, ENSG00000245904, TTLL4, DNAJA3, INTS11,
PLP2, REEP1, FNDC1-AS1, CFAP206, MDM2, SP2, EPB41L5, VCP, GPS1, PSME3IP1, FAM13C, NAA35, GTSE1-DT, H3C11, ENSG00000229970, ENSG00000233547, RAD1, ENSG00000277764, PHF8, AC027796.1, CDC20B, SLC25A21, ATF7IP2, DNMT3A, MRPL51,
MEF2D, PHETA1, KATNAL2, ENSG00000239500, ENSG00000227946, ARHGAP26, PAFAH2, CDK17, NT5E, ZNF143, SH2B3, ARHGEF26, NRBP2, SPNS3, HNRNPA0, ENSG00000257582, SAR1B, SPTAN1, ENSG00000234062, SBDSP1, HSP90AA1, LCLAT1, AHSA1, ZNF566-AS1, PLCB3,
ZNF8-ERVK3-1, DDX41, MT-TW, CAMSAP1, TMEM101, AC009495.3, PIGC, ENSG00000141858, CREB3L2, TBP, DCTD, PLEKHA6, ENSG00000226200, UBE2C, IREB2, NDUFB11, DDIAS, HMGCLL1, GSTO2, FKBP2, ENSG00000280987, PPIH, SLC22A15, PTENP1, EP400,
MIR191, ERV3-1, STN1, AC016738.1, LIMD1, EEF1A1, C19orf12, ANTKMT, DTD1, GTF2B, LMNA, CAB39, HAUS5-DT, MYL3, BCL7A, SPATA12, EYA4, FPGS, ZFAND2A, MAPT-IT1, ENSG00000267144, RPS20, CASP6, PCSK7, AL359878.1,
POLR1C, ENSG00000244061, WRAP53, UBE2G1, MIR1470, PBX3, FAR1, TMEM165, RASGRP1, SPINT1-AS1, ENSG00000273129, GLA, ENSG00000268107, B3GNT8, KTI12, ARL8B, AC104662.2, TBX6, MSX1, AHI1-DT, PRIM1, ENSG00000272617, GTF2H2C, AC078778.1, NFAT5,
PLIN3, CUTALP, NTNG2, CALHM2, ZNF367, ENSG00000281741, CLIP2, NXNL2, TUBA4B, BCL11A, BTAF1, NKPD1, HINT2, NUP98, PDPR, RNU6-643P, IGF2BP2, USP3, PAX6, APOLD1, AP002770.1, ENSG00000278778, INO80B-WBP1, PRDM11, FOXJ1,
RHOC, SAMD8, LYRM2, H2AC21, ENSG00000267375, AC010504.1, TMEM106B, MRNIP, PARP14, TNNC2, RNF10, ENSG00000270084, AL357054.4, ZNF568, RDM1P5, ADCY7, CARD8, RNU1-19P, ENSG00000241202, CCDC92B, MT-TT, CDCA2, MIR5689HG, MAN2B2, CRYZL1,
NPHP3, ATP7B, ARAP2, IL15, COA6, ITGB1, DBX2, ZNF461, RPGRIP1, IDH3G, MYBL2, GPR35, TDH, MVB12A, NEFM, PITX1-AS1, POLDIP3, ENSG00000273137, ANAPC13, CLPX, LGALS1, LOC105374796, BMAL1, Z99572.1, ANKRD13A,
STMN1, MDH2, CTNNA1-AS1, MIR4650-2, ZNF273, SMPDL3A, SHLD3, SNORD33, AC024909.1, RNASEK-C17orf49, OPRL1, RPH3AL, TOP6BL, ENSG00000224916, SLC25A25, EMC9, SV2B, CCNY, AC097724.1, PDK1, USP39, RND3, CRACR2B, LOC105376892, CDC42BPA,
ESYT2, SALL3, SULT1A2, ESR1, HOXB-AS1, TMEM259, MIR148A, KCNH6, ZEB2-AS1, CHST11, ENSG00000233246, COXFA4, RSF1, YTHDC1, MMD, CRTAP, CDC42SE1, CUEDC1, ABCD1, ENSG00000283196, MFSD6, FIGN, AL158835.2, NDUFS4, ENSG00000231471,
SAP30-DT, NT5C3B, ZMYND8, DDX27, BX323046.1, AL732314.6, PALLD, RGPD3, AC008622.2, AL592166.1, AL160408.2, ZNF77, RNA5SP478, TRIB1, RPS26P21, TMEM185B, C5orf63, FLT4, ATG4D, ITGA4, ENSG00000229237, RTN4, ECHDC1, SNORA27, ENSG00000272693,
MYADM, EDN1, UBAP1L, ZNF878, ZIK1, CNOT8, AL645608.7, ENSG00000249116, AL117332.1, PGBD1, ITPA, MCOLN2, SNX30-DT, OTUD4, ZNF266, HDDC2, DLK2, NAA15, MAP2K3, BAG3, ENSG00000180385, ENSG00000253258, SLC30A2, MAPKAPK5-AS1, PIN4,
FAM167A, AC012181.1, SELENOW, FBH1, C8orf88, RHOQ, SCARF1, ENSG00000279152, ENSG00000196741, AL590787.1, PIH1D2, SLC16A3, LIG4, PDLIM1, ALDH9A1, AC242426.2, TGM2, ZNF746, LUZP1, MIF, EPHB2, TNFRSF10A-DT, ATL1, INPP5A, SYT6,
IRF8, DOCK10, PGM2, PTHLH, TRAPPC2B, CMAHP, ENSG00000240790, KRT8, AC006026.3, SLC33A2, SYTL2, CHROMR, TMEM87B, ACAN, PIKFYVE, HASPIN, MYO1B, ENSG00000276496, MECR, FBXO9, KCNK13, TICRR, GTPBP2, DLX3, CCNK,
ZCCHC17, SAGE1, C12orf57, B4GALT5, AC087289.2, ARMC5, BCL11B, AC137590.2, RNA5SP492, PROKR1, AGPAT1, DTNB, CKS2, ENSG00000273331, SPDL1, ZNF302, ENSG00000228144, HOXA11, ENSG00000232104, NCOA3, AC239868.3, AC132872.2, B9D1, PIK3R5-DT, VEZT,
MROH1, NCOA2, MRPL47, CARD8-AS1, ACP5, SPEN-AS1, KDSR, ACVR1, RRAGA, TCF3, OBSCN-AS1, FEM1B, LRRCC1, ENSG00000212127, AP3S1, MIR6893, TEX41, LOC101929270, FGFRL1, NF2, FEN1, YWHAH-AS1, ENSG00000226864, ZNF778, PIP4K2B,
RPL18A, STX5-DT, BORCS7, ARPC4-TTLL3, ENSG00000260281, DDX25, NAPRT, EBP, RCAN2, ENSG00000237637, IMPACT, EPHA2, AC021242.3, IFT43, NME3, MRPL10, FAM43A, LARS1, FOXI3, LINC02475, ZFR, HM13, ENSG00000248884, ITGAV, SNORA73B,
HLCS, OFD1, LOC101927702, SP100, ENSG00000234680, AIDA, HEATR4, ANKRD23, CCDC40, MACROD1, GEMIN2, RNF32, MIR6509, YAP1-DT, ITFG2-AS1, IL17RA, DHTKD1, ATG7, ZBTB46, PIBF1, RNF2, PRELID1, SSH2, ENSG00000259685, CNIH3-AS2,
GPC1-AS1, ZNF200, USP15, NUTM1, PABPC1, CORO2A, ZNF217, AC011466.3, CDCA5, RBBP5, TCP11L2, DHX30, ACTN1, ARNT2-DT, TJP2, DPCD, PET117, VANGL1, DVL1, ZNF875, PPM1H, BMP2K-DT, EDEM1, ZC2HC1C, EMG1-1,
CLMB, FNDC4, ABHD5, TMEM208, SDF2L1, RAB9B, ENSG00000248873, ENSG00000234688, ENSG00000243479, GRN, LSM1, PDCD7, MGAT3, DENND4C, RTKN2, Vault-3, ENSG00000235586, NUP210, FAM151B, GALNT12, ENSG00000214646, LARP1B, RNU6-563P, PTCD1, GPSM3,
EFHC1, HCG9, HYAL2, RUSF1, FRAT1, FMNL1, IGFBP3, UBA1, CEMP1, C15orf61, ATP2B1, RAB33A, SUMO3, ZNF688, KLHL2, NAA20, ZNF789, MOSPD2, AMZ2, UCK1, SLC25A10, MUS81, NME9, AL137026.1, BUB1,
PEA15, ASPHD1, IFT80, ANO3, KIRREL1, PDGFC, TNFRSF4, RPS4X, CNOT10, ENSG00000264148, PLPPR3, ENSG00000268173, ACTN2, ENSG00000270876, CLPTM1, SACK1D, DANCR, TP53BP2, SGMS2, PMS2P4, ENSG00000156273, EBF3, RAE1, PSMG3-AS1, DEAF1,
ATRX, EBF2, MAP3K8, MIDN, AC107982.2, TP53, ZYX, CDH2, ENSG00000275645, VPS37C, LINC01347, SIM1, TIAM1, ENSG00000281311, ENSG00000181135, FARS2, ENSG00000272410, AC004156.1, MASCRNA, RASGRF2, CPNE3, GOLGA3, AIF1L, GBX2, CPE,
SIX5, FGF14-AS2, AL158151.3, RP1, PGM3, MIR574, PRICKLE2, PTDSS2, SNHG26, NDRG2, MCTS2, AP001160.3, SMUG1, H3C9P, RNF185, POPDC3, AC126696.1, ZNF248, S100Z, SPIDR, MAD2L1BP, BCAT2, RUNX3, ACAA2P1, DRD3,
ACYP2, CUL9, WDR11, DDX52, REPS2, RASAL2-AS1, REXO2, BAIAP2-DT, ENSG00000267662, ENSG00000279368, ANAPC16, MCU, AKR1D1, NLRC4, GARNL3, TRMT5, PDCD6IPP2, ABCA7, AC105105.3, SHROOM3, FOXD3, CCN4, KLHL9, DTX4, LINC02615,
FOXE1, STAM-DT, CLVS2, MPG, ZFHX4, SLC41A2, MKKS, IPO5, ADGRA3, ARV1, LINC00327, MAP3K7, ANKRD44, ENSG00000277957, PBX1, CFAP20, RWDD4, AC009831.1, ENSG00000241464, ZNF213-AS1, SERINC4, RBM15-AS1, MIR3150BHG, HOXB-AS4, DNPEP,
PTGES3, C11orf58, USP30, C3orf38, TDRP, PHOSPHO2, MKI67, RSBN1L, RPL31, TMEM187, AC239799.1, SNORD30, ENSG00000225975, SRSF12, MKS1, AP2A2, RPS6KA1, KCNK15, ENSG00000203804, ENSG00000237092, EIF4E1B, LPIN3, ENSG00000215154, TIGD7, SPATA24,
MIR3613, AC005523.1, DCTN6-DT, ZBTB11-AS1, MELTF-AS1, KIRREL2, PHF11, NIPA1, EMC3, RIMS3, MVD, CLK2, VWA1, AL136131.3, AASDH, ENSG00000230124, ENSG00000260924, BAX, TLR6, CDK5RAP2, TBC1D15, PRDM2, ENSG00000226968, HSD17B7, CLDN16,
ENSG00000224505, MARCHF3, GFOD2, PNOC, ENSG00000197912, SAMD15, SNTB1, AMN1, FAM149B1, EPB41L4B, CLIC5, KIAA1549, IMPA2, PHYH, CXADR, MIR4525, HOXB7, KCNA7, EMX1, WDR91, ABHD10, GGTA1, ARHGAP17, VPS13B, TMED7-TICAM2,
ENSG00000236153, S100A10, TRMT9B, SOCS6, HOMEZ, AMN, ADRM1, MIR6892, ZEB1, DDX54, DIDO1, SMC2, NUP50-DT, NELFCD, ETS1, VIM, FAM66B, FRS2, AHI1, PATL2, VSIG10L, LINC01134, PUS1, SNORC, AC016257.1,
SUCLA2, SERTAD2, LGR4-AS1, NSD3, LOC122526780, NARF, ENKD1, WDR17, WIPF1, CGB7, ST13, CISD3, SETDB2, CTBP1-DT, ZNF227, COMMD7, BORA, AAGAB, ZSCAN5A, ELP2, ATPSCKMT, PYGB, ACTMAP, TRIM11, RBPMS-AS1,
YIPF5, CDIPTOSP, ENSG00000280139, CTDSPL, SNRPD1, DVL2, LENG8-AS1, GAB3, LRRC8B, CD226, DYNC2H1, ZNF256, SREBF1, SIX4, EPC2, FALEC, ENSG00000234174, ZSCAN12, LRIF1, CTXND1, CDT1, GULP1, ENSG00000227799, DZANK1, NEFL,
ERBB4, ACTR8, RBM22, CAMTA2, TNPO2, ZMYND11, ENSG00000252839, DCTN4, SLC19A2, H2BC13, HHEX, AL353771.1, PLEKHO2, FFAR2, OIP5-AS1, ENSG00000004866, RNPS1, ATP6V0D1-DT, RCOR1, AL512380.2, FIZ1, PHF24, TMEM109-DT, A2M-AS1, IVD,
CCDC88A, ERCC5, SPESP1, ADNP-AS1, SRI, RC3H2, BARX2, RSL24D1, NDUFC2-KCTD14, NAGPA, LYZ, NMRK1, SPRY3, GIPC2, PGAM1, GCA, EVA1B, TUSC3, ENSG00000244153, ID2, DUSP11, ENSG00000237499, RHOF, CTH, GLYR1,
AHCYL2, RPF1, TRIM28, SNX2, ZNHIT1, ADO, AC091965.1, TMEFF2, CERK, ENSG00000270269, HECTD1, BET1, PRUNE1, ZNF542P, ENSG00000158747, TOMM20L, ZNF516-DT, SEC23A, EFCAB6-DT, ENSG00000063587, SLC30A3, SLC35D3, SPEN, LOC105372705, PCOLCE-AS1,
WDR86-AS1, SHCBP1L, LINC01518, KPNA4, ENSG00000273249, PSME2, TBC1D24, LETM1, PXYLP1, SNORD24, SENP2, MIMS2, B4GALT6, CELF5, SSH1, HLF, SIPA1, ENSG00000251405, HEATR5A, FAM53A, DPY19L2P1, AC121761.2, TCF7, PARP8, NECTIN2,
CCDC15, EXOC6B, TTBK2, SCAF8, SDAD1P1, ACLY, ENSG00000259641, TEFM, C17orf67, ANO4, ORAI3, HS3ST5, LOC100507562, SAT1, ENSG00000272752, ENSG00000259784, RNA5S12, ENSG00000271714, DUT-AS1, CDCA7L, ENSG00000255508, TTC31, LOC101929073, FAM76A, TPR,
AREG, USP7-AS1, ENSG00000273345, ZFP1, ENSG00000259475, FAM221A, LARGE2, MRPL33, PKM, MEIS3, MTRR, ENSG00000180071, FAN1, LOC105369147, TTC9-DT, RHOA, SGPP2, FBXL9P, AC087623.2, ORAI2, APIP, SUGT1P3, ANXA6, IL12RB1, ENSG00000225850,
SUN1, RAB42, ENSG00000272525, AFTPH, PI4KA, KAT14, ZNF304, TMTC4, AL365436.2, TMEM184A, ENSG00000259717, BOC, MICU1, WDFY3, GPR63, GRM2, TCERG1, AC008686.1, PRH1-PRR4, CYB561A3, FAM89A, RSPO2, OLFML2A, MRPL30, LMO1,
KAT6A, SLC9B1, PANK1-AS1, RAI2, FNBP1, TIMP2, ENSG00000145979, NRCAM, LOC124904795, PRDM8, SSBP1, MAPK7, DEPDC4, REX1BD, TRAPPC6A, NIT1, SKP1, LOC101927253, RPL35, SLC12A4, CDYL, MIR4515, MOGAT1, ZNF507, ENSG00000279283,
JKAMP, FST, TRNT1, DOHH, CUTA, BMI1, THAP7, INPP4A, SLC4A8-AS1, HDDC3, ENSG00000282996, AC006213.2, DYM, ENSG00000265257, ACSL3, AC004233.1, ACTG2, POLR3K, ZNF696, CDIP1, ENSG00000144455, SOCS7, ZNF334, FMNL2, ZBTB2,
HRH1, ZNF85, H2AZ2, ATP5MC3, ATP6AP1-DT, AC083843.2, COL4A1, PSMC3, BUB3, NLRP1, TACC3, PIP4P2, PLSCR3, AC130343.2, HNRNPA2B1, SCG2, VPS29, FGGY, FEZF1-AS1, MED14, ADGRE3, RN7SKP192, HAUS4, VDAC2, HOXA1,
ENSG00000178636, OSR2, CDCA3P1, FRMD6-AS1, DNTTIP2, TNKS2-DT, UQCRB-AS1, ENSG00000224864, METTL14-DT, SYNE2, PTPRN2, ANKFY1, TNFAIP8, TMEM161B-DT, GPR155, MARCHF7, PCNX3, MICAL3, PLPP1, MIR3187, PPP5C, RAD51, GSTM4, ENSG00000213160, CEACAM16-AS1,
GDPD5, INSYN1, AL157400.5, ACTL6B, ENSG00000267477, NAB2, SCP2, ZNF33A, CFAP161, CDON, EIF1B, ENSG00000255663, ENSG00000250913, ZC3HC1, UCA1, RNU6-1276P, AP5B1, ENSG00000279220, PARP9, ENSG00000235501, CDK20, ENSG00000257252, DLEU2, DNPH1, YBEY,
ZNF16, ENSG00000279069, ENSG00000230641, POLR2J4, GGCTP1, BAZ2A, LRRC27, SCN1B, CFL1P1, SLBP, BLNK, RAB7B, ALDH1A3, DPY19L2P3, COLEC12, ART5, AL118522.1, ADGRE5, ST3GAL3, WHSC1L2P, NFIA, HIGD2A, RASSF6, AL669970.2, RAD9B,
ENSG00000275359, QSOX1, LYPD6B, ENSG00000248909, CDC42EP3, CCDC12, CAV1, ENSG00000256966, ENSG00000280406, HIP1, TONSL, HNRNPLL, DR1, ENSG00000253390, EOLA1, TAX1BP1, BUD13, FGR, AL117379.1, NKTR, ENSG00000261130, ARSA, CEP131, DPH2, LILRA4,
GRM1, SGCB, RIOK1, ARPC4, TAF8, TAOK3, TMEM178B, PET100, ELFN2, PTPRK, TTPA, CD69, SMAD4, ENSG00000278813, NSUN4, GHDC, ENSG00000251298, RAB1A, ZNF45, MIEF2, HFM1, ZDHHC2, ARHGEF1, FBXW4, VASH1,
DNAAF1, ENSG00000168852, STARD10, DCXR, MAP4K4, ENSG00000250727, TPMT, SFXN5, LOC100506235, MIR4470, BBIP1, MT-TI, CXCL3, ATXN10, ITGB1-DT, ZNF703, ESF1, PRAG1, GOLGA2, UQCRC1, GLIS3, CCDC102B, SNORD35B, C1orf216, REEP2,
TRPV2, AP1G2, ENSG00000261832, GSTCD, ATXN2, ZNF419, KAT2B, PDS5A, ENSG00000255921, EHBP1-AS1, C1QL1, PPP4R4, ENSG00000267227, GTF2I, CAPN10, ENSG00000226767, KDM5B, CTNNBIP1, UBE2I, ALG11, ATG9A, RNF38, B4GALT2, SUGT1, ENSG00000278144,
SNHG20, POFUT1, CRHR1, EGFLAM, PYCR1, CSGALNACT1, DDX11L17, HIPK1-AS1, HDAC5, OLMALINC, DYRK1A, CYB561D2, LINC02018, ATL2, CBX3P2, SLFN13, AP000781.1, TAGAP-AS1, ZNF540, IPO11, ACP2, POLE2, ASPNAT, RBBP7, ENSG00000262660,
MLF1-DT, LOC105370103, ENSG00000257433, POU6F1, ENSG00000229106, ZNF385D, ZNF121, PPP2R5D, LEMD2, ABCB6, CBR3, TLCD3B, LEPROT, ENSG00000239523, UXT-AS1, ANKRD46, EHBP1, HACD2, TNRC6B, ARHGAP40, PLEKHD1, TMEM79, SQLE-DT, CHST10, HECW2,
AC093010.2, EPN1, OXLD1, MIOS, AP001269.4, GSK3B, SLC22A4, FOSL2, KCTD16, PPP4R3B-DT, WDR43, TRMT61A, ENSG00000271855, BEST3, WFDC1, UBL5, AC131235.3, GBGT1, PSMG4, CETN3, EN2, PEAK3, IRAK2, PPP1CB, CGRRF1,
ENSG00000271119, PPP1R26, SYNE3-AS1, HEYL, SSR1, TNKS2, TBC1D10B, PPM1K-DT, ARHGEF12, KBTBD11-OT1, ZHX1, B3GALNT1, TTC12, ITGB4, PIGT, FES, NEUROG2-AS1, ENSG00000276089, LINC02028, KPTN, ZBTB35, ADA, GPR161, GLUL, P2RX5,
VTRNA1-1, AL357314.1, HAS3, LRP5L, ATR, H2BC5, SOX9-AS1, ERI2, PRDX2, ENSG00000266929, COASY, ACSF3, ENSG00000257155, RMND5B, SSBP2, GTF3C5, ENSG00000267228, AC022098.4, ANP32A, ENSG00000224786, DAB2IP, UBXN4, MYO18A, AC040977.1, IDH3B,
MPDZ, CCNE1, GRK3, PHF20, AL035425.2, ENSG00000259753, ANKRD13B, ESRP1, ZBTB42, RYR2, EXO1, PIGZ, MT-TL2, ZNF514, AC011933.4, PARP12, ATAD2B, MRPL38, MCIDAS, ENSG00000226819, CDK12, RASSF1-AS1, ZNF646, ENSG00000226072, SBNO1,
FLVCR1, AC015871.4, POU2AF3, ALPK1, WWP1-AS1, GPR6, CPLANE1, ENSG00000254536, PGP, KANK2, AACS, RBM38, ENSG00000230992, VCF1, UBA6-DT, ZNF395, ERMP1, FBXO6, HMGB1, SNORD22, FAM86C1P, SACK1G, LONP2, THAP5, DCAF5,
NCAPG2, BANF1, RPLP1, LSM12, ZBTB43, CYTH2, KIDINS220, AC010735.2, ZNF331, ENSG00000270177, COPS7A, H2BC8, NEAT1, PPP1CC, ZBTB10, BUD23, CNN2, CDC37, ARHGEF37, RNF213-AS1, ZNF34, ENSG00000280717, PHF12, CSNK2A1, MIR1302-3,
PTPN23, AVPI1, AL031432.3, HRH3, BNC2, MIR3939, EVI2A, PIDD1, NDST1, AC009961.1, LINC00837, DHRS11, MCM8-AS1, SLC7A6, PDS5B, CEP120, MIR132, PEBP4, CDK5R1, SMU1, POFUT3, ENSG00000283321, AP3M2, SMC1A, ARHGAP8,
ENSG00000235636, SOX11, TRAF2, ZNF48, HR, LAMP1, ENSG00000225880, ELMO2, HLA-H, MFSD11, ZNF271P, HNMT, PA2G4, HECTD4, GLT1D1, ANKRD27, TRPM1, CNOT1, ENSG00000264193, ATP10D, LONRF3, STXBP6, GPKOW, AC007881.2, MICU2,
PSMG3, FBXO46, FBXO21, EPB41L4A, AC011815.1, FGF11, EIF3J, AC068724.1, DRD5, ENSG00000225979, PLAUR, SSRP1, HIF1AN, MIGA1, ZUP1, NELFE, MICA, ACSL4, KL, CRBN, TRHDE, DEDD2, FKBP10, ICAM4-AS1, ANKRD10,
ARHGAP21, ATP1A3, FBXO32, LRRC20, GLIS1, APOM, RPL23AP82, LEKR1, GRAMD1C, GPR132, DNAAF19, ENSG00000178882, DNAI7, ENSG00000257327, ENSG00000283602, MZB1, RNFT2, FAM111A, ETV5, AC026770.1, MMS22L, PDIK1L, DDX11L5, ADAMTSL5, PPP1R37,
SGPL1, PRKACA, KIAA0319, AC009093.4, UQCRH, TCEA2, EEF1D, PIGA, PIN1, ENSG00000214559, PRRC2C, FBXL17, LRFN2, ENSG00000234695, SBNO2, STK3, MTAP, DLX4, TMEM192, SLC39A8, AC090912.1, TLE5, THAP7-AS1, RN7SL2, CDPF1,
PATJ, NAA10, LRRFIP2, C18orf54, RGL3, CEP20, ENSG00000259132, TAF11, AC092279.1, MICB, CTSO, HUS1, KIAA0319L, ENSG00000232220, ERP44, P3H2-AS1, AC020978.4, TRPC6, ENSG00000232480, SNHG31, ANKHD1-EIF4EBP3, PRKN, ITGA9, MALT1, RNF141,
VCF2, SNHG32, ZXDA, ZFAND5, ENSG00000272195, AC079790.1, ENSG00000267121, RDX, WFDC3, LINC02614, UPF2, MIR4727, KMT2A, C11orf71, TUBB4B, DDX43P3, DHRS4L1, ZBTB41, SMARCAL1, ENSG00000264070, FNDC1, CDNF, SNRNP70, ZNF644, UBE2W,
RHBDF2, BHLHE22-AS1, CCDC127, ZPR1, ELP1, LOC105372558, AC004637.1, NDUFV2-AS1, ENSG00000279705, HNRNPF, TSLIG2, RPL36AL, USP34, SH3YL1, STX16, JSRP1, SORBS1, CDK6, ELOVL2, RNFT1-DT, ENSG00000261437, CPSF6, PCYOX1, ENSG00000264538, AJUBA,
ENSG00000258728, NANOS1, APP, ENSG00000215158, AKR1B1, ODF2, ENSG00000182057, ENSG00000145391, EARS2, UNC13D, RMP64, ADAMTSL3, TLX1, AC139149.1, ST6GALNAC3, PITHD1, ADGRG1, AP006621.4, SMIM20, NDUFA6, RPS17, MCUR1, SDR39U1, ENSG00000249494, SPIN3,
POLR2M, ENSG00000268186, PRRT1, NAE1, ENSG00000259984, ST3GAL4, ZNF252P-AS1, KCNK10, ENSG00000251322, AC093249.2, RPS6KA5, SNHG8, FGFR3, PPP4R1, GTF2H4, BICRA, EEF2K, GALNT7-DT, C2orf68, MRPS34, CLEC11A, LINC01750, ENSG00000259595, ENSG00000272081, POLR3E,
AL162258.2, AKAP12, ZNF668, DDAH1, ZNF354B, REPIN1, TMEM50A, AC005324.5, SEC24A, SEPTIN2, SLCO1A2, TUBA1B, ZMYM2, CMAS, DBP, ENSG00000267321, LOC100652758, TFDP2, ZNF571-AS1, LOC124900376, AL137060.3, AC007663.3, ALDH7A1, ENSG00000242440, NRARP,
EXO5, SCYL2, ZNF7, LNCOC1, BIVM, ENSG00000280893, XRCC1, OSBPL6, LINC02762, DMRT2, NUFIP2, ZSCAN29, B3GALT6, TMEM277P, NHLRC3, AKAP13, LPGAT1-AS1, LINC03146, HADHA, ZNF782, ENSG00000223725, NR2C2, OGFRL1, BAD, ALDH16A1,
AGO2, ENSG00000260274, GALNT6, KMT2C, AL356488.2, PANX2, FAM120B, ENSG00000231920, DDX11L10, ENSG00000235108, BIRC5, TAF1, UGGT1, DOCK4, KLC4, TOR3A, PRDM6-AS1, CTNND2, ZNF586, STAG3L3, KMT2E, METTL14, MMP7, LYL1, TRIP12,
BOP1, SLAIN2, MORN4, ZPBP2, BNIP3, RALBP1, MAN1B1, MOAP1, KYAT1, ENSG00000272741, POU2AF1, COPRS, AK4, ADSL, ENSG00000282728, ZNF263, YIPF7, PCP4L1, ENSG00000249085, ITGB1BP1, NR2E1, C1QTNF2, SNRPE, LOC645967, MAPK6-DT,
ENSG00000254223, ALG6, PROSER1, HNRNPH3, FABP5P3, ENSG00000180581, ENSG00000267852, AL590714.1, IGFLR1, R3HDM4, DDX19A-DT, ARID3A, NBEAL1, ZNF736, POLE3, ZSCAN25, MIOX, AL591926.5, SAMD5, MIR3199-2, PELI3, PRCP, RPS6KL1, HTATIP2, CYP51A1-AS1,
CCL3L3, PPM1M, MITD1, NME4, ENSG00000179277, FAM90A10P, AC246785.3, PUS7, THOC7, DOK4, RAD23B, DMAP1, MS4A6A, FYN, MLKL, PRR14, FKBP15, CSNK1G3, SPOCK3, PSD, PNPT1, EIF3G, KLF7, CEP43, WASL-DT,
USP20, HLA-DQA1, ENSG00000251151, SHC4, ING1, MSL2, AL133346.1, AP001437.1, ENSG00000267001, OTUD1, ENSG00000279063, TOP2A, ENSG00000279901, NADSYN1, TGFBI, AP001046.1, ENSG00000267185, CNIH1, RALGPS2, LINC-ROR, OBSL1, PAF1, ENSG00000273812, ZNF106, DPH6,
ENSG00000275038, EXT2, AL162399.1, STYX, ME2, MRPS18C, AC119403.1, INTS13, NEURL3, RAB34, TTI1, MANEAL, ENSG00000282501, NFE2L1-DT, TRIM24, SEZ6L, LTC4S, SEPHS2, SAP18, METTL8, TNIP1, CD63-AS1, AC010913.1, ENSG00000271335, EDRF1,
ENSG00000171570, AC023128.1, ZNF213, CMTM8, API5, PRKCE, GLUD1P3, B4GALT7, YDJC, RBM23, RNF8, CYFIP2, AL355483.1, ENSG00000263934, PARD3, TTC23L-AS1, DENND11, FAM91A1, ENSG00000258999, PDE7A, PHRF1, SH3GL1, GPX1, L3HYPDH, GRAMD2B,
PFKFB4, ENSG00000248161, ENSG00000283619, POLR3B, AC139887.1, ENSG00000259738, GPLD1, PDE4C, TYRO3, HOXC5, MALAT1, ENSG00000249599, VIM-AS1, SMAD9, ELF4, CTDSP2, SMAD3, TAFA2, FAXDC2, AL645939.4, LOC101929657, SPTLC1, AL596247.1, LOC127814295, ENSG00000272801,
AL592430.2, MATN3, AAR2, AKR7A2, TSHZ2, AC079949.2, AC004839.2, AC008760.2, LMCD1, PPFIA3, SRM, UPB1, FANCB, ENSG00000255568, LRRD1, NDUFA9, SLC45A4, TATDN3, PITPNC1, CENPN, FANCL, ENSG00000275198, SPC24, ECT2, DCPS,
ENSG00000258463, RIN2, ATG2B, SCAPER, SH3BGRL3, RAB6A, CCNB1, ST8SIA4, ENSG00000272822, BMPR2, ENTPD4, H3-3A, ENSG00000273025, PCIF1, TK2, CLASRP, FOS, SLC6A6, EML5, ENSG00000214145, NKAIN1, AC025766.1, ATP1A1-AS1, UBA3, ENSG00000257126,
KLHL28, PRKCZ, FRYL, AL445471.2, OAZ2, TMEM263, STAT1, C1orf159, ENSG00000256514, ENSG00000273270, ENSG00000259863, ZNF543, ABCC12, CHCHD10, RFX3, AAAS, MIR210HG, LMO3, ANKRD36BP1, TTC39C, TMEM145, KIAA1586, TRIB3, GIRGL, RBBP6,
DBNL, HDAC3, ZBTB1, MAST3, ENSG00000280087, TMEM51, AC091212.1, LAMP3, MYBPH, RNF139, ENSG00000255439, ELAC2, IRS2, POLR1F, AK1, RNF32-DT, MTUS1-DT, BAALC, EIF2S1, PUS10, ENSG00000196295, MPP2, AF213884.3, PPP1R13L, ENSG00000273537,
SPRY2, LINC00667, RMP24, PIK3R3, MIR34AHG, AC016831.1, MOCS2-DT, CORO1A, ATP5F1D, NSMCE2, C7orf25, RPLP0, GHRL, C16orf95-DT, BX284668.6, PROCR, ZNF717, HERC4, LTBP4, CHP2, PGBD4, LINC01097, NFKBIA, AC135178.4, AC004825.2,
ZNF362, TMEM143, AC093152.1, TRGJP2, OPRM1, FKBP8, ANKRD20A5P, TMUB2, SP6, RIBC1, LOC124900375, RGS7, CAAP1, PRTG, ENSG00000248668, PHACTR2, EME1, RBM27, HCN1, GK, CSF2RB, POT1, IGFBPL1, ENSG00000281938, TCF19,
BHLHE22, ZDHHC7, H2BC11, CCDC18, EDIL3, FLVCR1-DT, FNIP2, NALF1, RNU2-17P, PCBP1, CNEP1R1, HPGD, POTEH, ENSG00000226853, MIR3198-1, ADAMTS10, ENSG00000266904, H2BC2P, ZC3H14, TSKU, ENSG00000259347, NKIRAS2, LSM7, EIF4A1, AEN,
PPP1R3D, JAK2, ARMC6, TFEB, JAZF1, ABHD18, DFFB, POMT1, UNC80, UTP6, ENSG00000280367, ABHD16A, ENSG00000235084, ZNF32, MADD-AS1, SMC4, UBE2H, ENSG00000249846, ING2-DT, ZNF142, ENSG00000232431, KCNQ3, CA8, NPFFR1, LOC124900406,
TM9SF4, AL354707.1, TSPAN33, AL603756.1, GPR146, LONP1, SAMD14, DBNDD2, AASDHPPT, EME2, VPS35L, ZBTB44-DT, IQSEC3P3, CBFB, LACTB2, HHATL, KLHDC1, TWF1, PON2, FLVCR2, NIP7, SNPH, BX539320.1, ST8SIA5, TEX264,
hsa-mir-423, RPS6KA3, PRR13, LOC100131496, VSIG10, TAX1BP3, AC122719.2, CYKILR, KDM7A, TBX15, AC009065.1, RUSC1, CHN1, ARRDC1-AS1, NR3C1, ARHGAP10, TRIM25, MIR760, NDUFA1, IZUMO4, AC026191.1, BRCA1, PNPLA6, FUCA2, JDP2,
SEPTIN5, ENSG00000186184, DOT1L, NEK6, CYTIP, TBX18, ENSG00000245552, ABITRAM, ENSG00000224555, EXOC7, CDCA7, ADAT1, POLR2B, H4C16, MNDA, MAP1B, AGAP2, UBE2Q2, U47924.2, PPP1R3E, KDELR1, AC134349.1, PKN3, STK24, ANGPTL4,
PPIL2, CDKL5, ZMYM5, SLC12A2-DT, AC117394.2, SNHG5, AMDHD1, MIR4757, STIL, GLDN, ENSG00000231802, TOPORS, ZNF691, CAPS, SEPTIN4, TJP1, LARP1, YAE1, ENSG00000259788, DECR1, AGFG1, IRGQ, GTF3C3, RBM19, DUS3L,
ADPRH, COQ3, GAB2, CYP2S1, AC100835.1, ADGRG6, ITPKC, USP19, TNPO1, AC100791.2, PXDNL, GTF2IRD1, TSC22D3, ZNF12, EIF4BP5, SGIP1, HOXA10, SFXN4, ENSG00000260565, VAMP7, SNORA78, NSFL1C, A1BG-AS1, EVPL, SLC12A7,
STK32B, HTR6, CMTR2, TALDO1, ZFP90, GNB1-DT, SAILR, SHMT1, ARHGAP29-AS1, PUF60, SDHAF2, AMOTL1, MPV17L, SNORA64, FRG1HP, MRPS28, AC008738.5, CPNE1, RPLP2P4, SLC35A5, DUSP6, EXOSC1, BPHL, PLEKHM3, MAPK8IP3-AS1,
C4orf33, LUC7L, COX17, RFWD3, LINC01144, TZMP1, KCTD6, DMAC2L, UPP2, TRAPPC9, CCT2, AKAP1, MRPL45, BCS1L, SLU7, MAP3K14, NANOS3, ENSG00000175779, ATP6V0A1, CACTIN, TOM1L1, BAIAP2, C17orf75, ENSG00000262539, ENSG00000188365,
FOXP4, PBLD, FARP1, EPHB1, TRAK2, CHD9NB, SIMC1, MTBP, ELOA-AS1, AC067930.1, FBXL13, ENSG00000244541, TBPL1, ENSG00000278324, EXPH5, SNORD84, ENSG00000259467, FBXL19, CSF1, ZNF574, USP11, WNT3A, LOC124904890, CARD19, ENSG00000267268,
DDX39A, OASL, NEK7, RPE, TTC23L, FAHD1, UBN1, DARS2, PAIP2, AC092171.4, ENSG00000272980, LINC01391, ONECUT1, CHUK, FAM174A, DNAL1, TMEM33, PTK7, TMEM134, KHDRBS1, SP3, ANKRD49, ENSG00000260018, LOC105370947, CDKN2A,
CKM, MROH6, XPO5, LETR1, LINC00485, AC112187.3, RNVU1-34, FBXW5, RABGGTA, NECTIN3, RRAGD, ENSG00000174840, NEURL2, ARHGEF2-AS2, TUBA4A, RPS10P20, AL162741.1, ARHGEF4-AS1, LINC01353, TCL1A, CD37, RAB3IP, ENSG00000259466, PPP2R2A, ATP8B1,
SMAD7, AC103591.3, RN7SL30P, ADAMTS6, PSMB6, PNPO, MTIF2, C3, AL132801.1, CD27-AS1, SLC25A40, NDUFB2-AS1, POLG-DT, MIR3686, H3P43, SPART, AC103702.1, TMEM169, CLDN7, VMA22, ANO6, CDC42EP2, UFD1-AS1, SNORD1C, RETREG3,
IBA57-DT, RNU6-797P, MED20, LBH, MTCO3P12, ADAMTS5, DNAJC18, ZMIZ1, CRELD2, MIR4434, KDM4A, RABAC1, ENSG00000258457, FGF12, STK17B, CLTC, FCHO1, ERLIN1, ENSG00000241641, ENSG00000230695, ENSG00000235058, PXMP2, DUT, ST6GALNAC6, ENSG00000250860,
KANSL1, RFX2-AS1, RBM14, FZD5, DNAAF2, AKAIN1, ABHD4, LDC1P, ENSG00000283186, UNC93B1, CNOT11, NPHP3-AS1, LRR1, ENSG00000231793, AC001226.1, USPL1, MRPL1, C19orf25, FKBPL, BNIP1, BOLA1, ITGB7, RNF114, TUBB2A, AC012358.3,
MRPS12, NDUFS6, TRIM47, NPEPPS, ZNF90, LRRC37B, KIF2A, FLNA, TBL2, SPAG5, SH2D3C, MTMR12, U2SURP, PELI1, LINC02166, MED18, ZFP2, LINC01003, ENSG00000261002, CITED2, TXNL1, KRT8P12, DERA, ENSG00000278130, ENSG00000233902,
RABGEF1, JMJD6, KIAA0586, WDR74, MNT, ABI2, MYOF, NDUFA10, MRI1, TMEM183BP, ADAM9, IGF1, SNHG18, BCORL1, ENSG00000266824, AL590822.1, TXNRD1, ATXN7L3, CLCN7, TMEM80, ZNF786, ENSG00000267422, AC024267.6, AARD, SCUBE3,
HSPD1, LAIR1, B4GALT1, KCTD20, TSPAN32, MLH1, IRX3, AL135818.2, RPL9, THOP1, LHX9, NME5, TMEM200C, ENSG00000259164, ELN, ATF6-DT, HEXB, RRAGC, NAA30, ENSG00000250061, RILP, TRGV10, ABHD17B, DLX6, YBX3,
PHC3, ARMC7, ENSG00000186448, ZNF234, PTBP3, RILPL2, GFUS, PIN1-DT, RNA5SP243, CDC42EP4, ANKMY2, AC011466.1, SMARCAD1, PCBP1-AS1, ENSG00000276538, LRRC45, RSPRY1, HNRNPC, UQCC3, APH1A, HILPDA-AS1, TMTC3, RAD52, ITSN1, POFUT4,
FAM222A, ENSG00000269533, ABCG1, VPS52, DNAAF8, SH3TC2-DT, DESI2, RPS13, ALDH1L2, ENSG00000279243, WAC, GPT, RAB11FIP1, CYB5R4, MIR378A, ZNF460, ENO1-AS1, BLMH, LRRK2, RAB4A-AS1, LEO1, LRRC3-DT, RGS12, CHKB, GLS2,
RAVER2, PRKDC, ENSG00000236355, SLC35E2B, WASHC4, DTYMK, ENSG00000231441, DNAJC3, AC004449.1, ARMC8, ENSG00000203441, ZCCHC8, TMEM106A, LYN, ADAR, SVEP1, TMPRSS9, ENSG00000279631, RAB24, AC104985.1, LINC03034, TDRD10, MAPDA, ALDH4A1, AF129075.2,
DPP4, CPZ, MYOM3, MRPS22, ETNK2, CTDP1, SPI1, DCUN1D1, MIR6871, YIPF3, KANSL2, DIMT1, TPP2, RMI2, SLC12A8, PHYHIPL, SPOP, MEIS2, USP31, ALG8, H1-0, AL627171.1, ENSG00000274605, ENSG00000271991, AC073508.3,
GRSF1, ADAMTS19, AL023806.1, BMS1P4-AGAP5, GORAB-AS1, SMAD1, LIMK1, MRPS15, ENSG00000250666, TTC13, LIN52, NEK5, NIPAL2, MMP24OS, NRG4, VPS37A, ABCB4, AC079834.2, TRGJP1, BMAL2, MZT2B, ENSG00000196951, WDR83, PARAIL, HSPE1-MOB4,
AL353732.1, MICOS10-DT, KIAA2013P1, PPP1R2, PDE4A, FANCA, PTPRD, PROS1, ZIC4, HOXB4, IRF4, GOLGA7B, DPP7, SNHG1, ARIH1, PNKD, UBXN8, ALKBH8, RNF214, NUDT1, DAZAP1, MLST8, AL450992.1, ENSG00000278039, ENSG00000230021,
ENSG00000235354, RNA5S6, ENSG00000230866, DDX11-AS1, KALRN, ADNP2, CXXC1, CPB2-AS1, ERVK3-1, MIR5087, TADA2A, AL157813.1, SMYD3, TBC1D22A, B3GAT1, PJA2, STAG3L5P, ENSG00000269859, MYCL, MIR7854, PAICS, MKRN1, FOXO3, RPL26, LGI2,
AC009487.1, LOC124904048, ITGA11, ZNF341-AS1, MIR22HG, LTBP1, MTFR2, RRM1, ENSG00000278993, TENM4, STK38L, LINC02909, RALB, RPS3A, CCDC136, MARS1, FN1, KLRK1-AS1, RTN4RL1-AS1, NEK9, SDHAP2, AL359397.1, DHRS4L2, BICC1, NDUFA5,
HSDL2, DSP-AS1, B2M, PRKAB2, ENSG00000225398, AC087388.1, RFFL, PPP6R3, RFTN1, CHI3L2, GAPVD1, PTPMT1, KANSL1L, PIAS1, SNORA57, METRNL, PCID2, USP46-DT, SNX33, TAP2, ENSG00000281808, WTAP, BAG4, INO80, ENSG00000262633,
ZSCAN31, EDC4, HCCS-DT, CYBRD1, FLOT1, VPS9D1, ENSG00000251079, MIR762HG, AC022364.1, CPAMD8, POLR1G, MAFB, OR7E14P, CREBZF, ENSG00000276609, JCHAIN, PDE4B, SOX12, ASXL3, KLHL27, ENSG00000282024, CAPZA2, RAG2, PODNL1, IGFN1,
H1-3, LBHD1, NPAS2, LOC124903398, ZBTB25, LINC03025, TEX10, UBE2E2-DT, ENSG00000224441, FERMT3, KIAA0232, HTR7P1, MIR4482, MAGOH-DT, TENT2, AC074286.1, ENSG00000272502, PRSS23, TVP23C-CDRT4, LINC01271, DPYSL2, SEC23IP, ENSG00000215464, CRIPT, PHF13,
RTN2, WDR73, AFDN, VXN, AC022201.2, RAP2B, OSER1-DT, PHPT1, TIRAP, ENSG00000241990, ENSG00000253603, RABEPK, COX5A, SCNN1A, VTI1B, SLITRK3, SDHAF3, CDC42BPG, RPRM, GRID2IP, SIRAL1, RESF1, KCTD18, FBXO24, RPA1,
BTBD9, MIR3945HG, PRRG1, RCBTB2, ABCA17P, GALNT7, MAPK10, GBX1, AC099343.2, WEE1, PCED1B, AC005779.2, RABGAP1L-DT, SMG1, ZNF385A, HSPB1, RING1, POGK, MLPH, KPNB1, BTN2A2, ZNF75A, ENSG00000259215, MRPS11, DENR,
ANKRD16, ADCK5, TRMT2A, SRGAP2B, BRSK1, TRADD, SLAIN1, PTGS2, MUC13, SF3A1, OGFOD1, RAB12, CISH, ARHGEF11, ATP6V0E2, SIDT2, ENSG00000256646, TMCC1, CBR4, PRSS35, AP003068.3, NDUFC1, RAF1, ENSG00000259115, INTU,
NDUFS8, NDUFAF3, SLA, ENSG00000259319, MTIF3, TPM1, ENSG00000270316, MTFR1L, MIR1258, TMCC2, ENSG00000234494, IL40, ENSG00000270419, ENSG00000249141, ZFP62, AC073046.1, FASTKD3, REL-DT, NUS1, ABAT, DPY19L4, ANXA3, RN7SL296P, DHFR, DLG1,
RNA5SP19, ENSG00000250432, PRUNE2, MOSPD3, SPRING1, ZNF816, CEBPG, GTF2H3, FMN1, RPL19, C12orf75, PLD2, CHEK2, SHOC2, URGCP, LINC00652, RP9P, SRGN, PRSS27, RNF24, MAPK6, LINC01558, ADGRD1, ACCS, HDGFL2

Factor: MLLT1 (MLLT1 super elongation complex subunit)
